# biotinidase activity

Organism: Rattus norvegicus
Source: Gene Ontology annotations
Aspect: molecular function
Evidence codes: IBA biological aspect of ancestor; IEA electronic annotation; ISO sequence orthology; ISS sequence or structural similarity

Catalysis of the reaction: biotin amide + H2O = biotin + NH3.

Genes annotated directly (1):
- Btd (biotinidase): enables, IEA; ISS; IBA; ISO

Identifier: GO:0047708
Parent terms: is a hydrolase activity, acting on carbon-nitrogen (but not peptide) bonds, in linear amides
